# amyloid fibril formation

Organism: Macaca mulatta
Source: Gene Ontology annotations
Aspect: biological process
Evidence codes: IEA electronic annotation; ISS sequence or structural similarity

The generation of amyloid fibrils, insoluble fibrous protein aggregates exhibiting beta sheet structure, from proteins.

Genes annotated directly (2):
- RIPK1 (receptor interacting serine/threonine kinase 1): involved in, IEA; ISS (happens during necroptotic process)
- RIPK3 (receptor interacting serine/threonine kinase 3): involved in, ISS (happens during necroptotic process)

Genes annotated directly: involved in, IEA (15):
- CSTB (cystatin B)
- TRIM72 (tripartite motif containing 72)
- SIAH2 (siah E3 ubiquitin protein ligase 2)
- VHL (von Hippel-Lindau tumor suppressor)
- CAMP (cathelicidin antimicrobial peptide)
- MDM2 (MDM2 proto-oncogene)
- CDSN (corneodesmosin)
- B2M (beta-2-microglobulin)
- TARDBP (TAR DNA binding protein)
- FKBP1A (FKBP prolyl isomerase 1A)
- NUP153 (nucleoporin 153)
- CD36 (CD36 molecule)
- SIAH1 (siah E3 ubiquitin protein ligase 1)
- GSN (gelsolin)
- APP (amyloid beta precursor protein)

Identifier: GO:1990000
Parent terms: is a protein metabolic process; is a supramolecular fiber organization
